microRNA: mmu-miR-6969-3p
Species: Mus musculus
Database: DIANA-TarBase v9

Targets supported by HITS-CLIP (16):
Canx, F2rl2, Galk2, Klf13, Luc7l3, Macroh2a1, Net1, Osm, Otud4, Satb1, Scd2, Sdha, Slc25a40, Sprr1a, Srrm2, Wnk1
